histone ubiquitin ligase activity
Bos taurus, Gene Ontology annotations

Catalysis of the transfer of ubiquitin to a histone substrate.

Identifier: GO:0140852
Parent terms: is a ubiquitin protein ligase activity; is a histone modifying activity
Child terms with annotated genes: histone H2A ubiquitin ligase activity (3); histone H2B ubiquitin ligase activity (2); histone H3 ubiquitin ligase activity (4); histone H4 ubiquitin ligase activity (1)
Aspect: molecular function
Evidence codes: IEA electronic annotation

Genes annotated directly (1):
- DTX3L (deltex E3 ubiquitin ligase 3L): enables, IEA

Further genes annotated to more specific terms (9):
- PHF7 (PHD finger protein 7)
- PCGF5 (polycomb group ring finger 5)
- RNF2 (ring finger protein 2)
- UHRF1 (ubiquitin like with PHD and ring finger domains 1)
- MSL2 (MSL complex subunit 2)
- G2E3 (G2/M-phase specific E3 ubiquitin protein ligase)
- PCGF3 (polycomb group ring finger 3)
- HLTF (helicase like transcription factor)
- RNF20 (ring finger protein 20)
